Organism: Homo sapiens
Source: DSigDB
Evidence: text mining of abstracts

Genes named with it (1):
- ADCY8 (adenylate cyclase 8): PMID 22160926, 22479362, 20719938, 21371457, 21480386, 23839776

Compound: 2',3'-Dideoxyadenosine
